positive regulation of hydrolase activity (GO:0051345)
Danio rerio, FishEnrichr library GO Biological Process GeneRIF Predicted zscore

Set type: genes predicted for the term from their co-expression with genes already linked to it

Genes (91):
- ahctf1 (AT-hook containing transcription factor 1)
- ajuba (ajuba LIM protein)
- anln (anillin, actin binding protein)
- aspm (assembly factor for spindle microtubules)
- axin1 (axin 1)
- bmb (brambleberry)
- brca2 (BRCA2 DNA repair associated)
- buc (bucky ball)
- ca15b (carbonic anhydrase 15b)
- cad (carbamoyl-phosphate synthetase 2, aspartate transcarbamylase, and dihydroorotase)
- caprin2 (caprin family member 2)
- ccnb1 (cyclin B1)
- ccnb2 (cyclin B2)
- cdh1 (cadherin 1, type 1, E-cadherin (epithelial))
- cdt1 (chromatin licensing and DNA replication factor 1)
- cemip2 (cell migration inducing hyaluronidase 2)
- cers2b (ceramide synthase 2b)
- chd7 (chromodomain helicase DNA binding protein 7)
- chd8 (chromodomain helicase DNA binding protein 8)
- ctnna1 (catenin alpha 1)
- ctnnb2 (catenin, beta 2)
- cyp11a1.1 (cytochrome P450 family 11 subfamily A member 1, tandem duplicate 1)
- dag1 (dystroglycan 1)
- disp1 (dispatched RND transporter family member 1)
- dld (deltaD)
- dnmt1 (DNA methyltransferase 1)
- dtl (denticleless E3 ubiquitin protein ligase adapter)
- ephb4b (eph receptor B4b)
- fbn3 (fibrillin 3)
- fermt2 (FERM domain containing kindlin 2)
- fgfr1a (fibroblast growth factor receptor 1a)
- frem1b (Fras1 related extracellular matrix 1b)
- fzd7a (frizzled class receptor 7a)
- gli2b (GLI family zinc finger 2b)
- greb1 (growth regulating estrogen receptor binding 1)
- gspt1l (G1 to S phase transition 1, like)
- hcfc1a (host cell factor C1a)
- heatr1 (HEAT repeat containing 1)
- hmcn2 (hemicentin 2)
- hmmr (hyaluronan mediated motility receptor)
- hoxb1a (homeobox B1a)
- igf2bp1 (insulin like growth factor 2 mRNA binding protein 1)
- ippk (inositol-pentakisphosphate 2-kinase)
- jmjd6 (jumonji domain containing 6, arginine demethylase and lysine hydroxylase)
- kif11 (kinesin family member 11)
- lama1 (laminin subunit alpha 1)
- lamb1a (laminin subunit beta 1a)
- llgl1 (LLGL scribble cell polarity complex component 1)
- lmo7b (LIM domain 7b)
- lnx2b (ligand of numb-protein X 2b)
- micall2a (mical-like 2a)
- micall2b (mical-like 2b)
- mid1ip1l (MID1 interacting protein 1, like)
- mkks (MKKS centrosomal shuttling protein)
- myh9a (myosin, heavy chain 9a, non-muscle)
- mylipa (myosin regulatory light chain interacting protein a)
- ncapd2 (non-SMC condensin I complex, subunit D2)
- ncaph (non-SMC condensin I complex, subunit H)
- notch3 (notch receptor 3)
- nucleolin (nucleolin multifunctional protein)
- pak4 (p21 protein (Cdc42/Rac)-activated kinase 4)
- pard6gb (par-6 family cell polarity regulator gamma b)
- pik3c2b (phosphatidylinositol-4-phosphate 3-kinase, catalytic subunit type 2 beta)
- plk1 (polo-like kinase 1 (Drosophila))
- plxnb2a.1 (plexin b2a, tandem duplicate 1)
- prdm5 (PR domain containing 5)
- prpf8 (pre-mRNA processing factor 8)
- racgap1 (Rac GTPase activating protein 1)
- rad21a (RAD21 cohesin complex component a)
- rarab (retinoic acid receptor, alpha b)
- rbpja (recombination signal binding protein for immunoglobulin kappa J region a)
- ror2 (receptor tyrosine kinase-like orphan receptor 2)
- sass6 (SAS-6 centriolar assembly protein)
- scrib (scribble planar cell polarity protein)
- septin9a (septin 9a)
- slc16a3b (solute carrier family 16 member 3b)
- slc25a25a (solute carrier family 25 member 25a)
- smarca4a (SWI/SNF related BAF chromatin remodeling complex subunit ATPase 4a)
- smo (smoothened, frizzled class receptor)
- sox19b (SRY-box transcription factor 19b)
- sulf1 (sulfatase 1)
- tnpo2a (transportin 2a)
- top2a (DNA topoisomerase II alpha)
- uhrf1 (ubiquitin-like with PHD and ring finger domains 1)
- urb2 (URB2 ribosome biogenesis homolog)
- vangl2 (VANGL planar cell polarity protein 2)
- wnt5b (wingless-type MMTV integration site family, member 5b)
- wnt8a (wingless-type MMTV integration site family, member 8a)
- yap1 (Yes1 associated transcriptional regulator)
- zbtb16a (zinc finger and BTB domain containing 16a)
- znf574 (zinc finger protein 574)
